Organism: Mus musculus
Source: MSigDB 2026.2.Mm, GO molecular function

Members (412):
Zar1l mt-Tw Mir135a-1 Pcf11 Mir21b Khdrbs2 Prrc2a Rbmyf9 Nxf3 Ncl Ddx6 Rbfox1 Arc Rpl41 Gnl3 Rbm8a2 Copa Exosc4 Pum3 Cstf2t Mir1896 Secisbp2l Esrp2 Lsm14b Eif4g1
Xpo5 Hdlbp Hsp90aa1 Alyreffm3 Rpl5 Cpeb4 mt-Tl2 mt-Tg Thoc5 Luc7l3 Pcbp1 Pabpc6 Mettl3 Alyref2 Eif4a3 D1Pas1 Grsf1 Elavl4 Pkm Elavl1 Pabpc1l Srsf2 Ssb Ppie Tra2a
Celf3 Rngtt Mbd2 Arid5a mt-Tm mt-Tp Stau1 Thoc2 Nxf7 Snrpc Rbm38 Zfp638 Rps26 Cstf2 Rbfox3 Mir505 Mir24-1 Fubp1 Dcp1a mt-Tf Rps6 Rpl13a Rpl35 Ddx3x Rbm4b
Tex13d Nova2 Adarb2 Ilf3 Exosc7 Dazl Fxr2 Rps14 Srsf7 Eefsec Ago2 Nanos3 Larp1 Rara Zfp36l3 mt-Tt Rps3a1 Eif4a3l2 Rps3 Rbm42 Exosc8 Angel2 Btg4 Ythdf3 Rbpms
Rbmxl1 Rnf20 Ddx3y Ddx41 Fmr1 Cct5 Mir9-1 Dxo Eif4enif1 Rpl24 Rbm47 Rbm44 Tial1 mt-Tn Rbm4 Mir124a-2 Lsm14a Csdc2 Peg10 Piwil2 Ptbp2 mt-Th Mir23a mt-Ts1 Rbm24
Rbms1 Tut1 Alyreffm1 Rnps1 Pphln1 Hnrnpu Eif4g2 Rc3h1 Elavl3 Sf3b6 Hnrnpc mt-Ts2 Ddx39a Rbm14 Rbm25 Mrpl13 Zc3h12a Rida Upf3a Rps13 Dhx33 Mirlet7g Serbp1 G3bp2 Igf2bp3
Msi1 Angel1 Slbp Elavl2 Unk Rsl1d1 Mvk Rnf40 Prrc2b Slpi Gm7324 Mir124a-3 Luc7l2 Rbm20 Mir294 Gpatch8 Samd4 Hnrnpll Edc3 Ireb2 Zfp36 Ptbp3 Myh10 Atxn2l Caprin1
Utp23 Slirp Pabpc4l Ddx39b Rbmy Dcp1b Nhp2 Actr8 Celf5 Ddx21 Ncbp2 Tex13a Tsn Poldip3 Celf2 Cpsf7 Mir874 Zc3h12d Shmt1 Nudt21 Rbmxl2 Paip2 Nynrin Cpeb3 Pabpc4
Dhx9 mt-Ti Celf1 1700017N19Rik C1qbp mt-Tl1 Rbms3 Lin28b Zc3h11a Jrk Ddx43 Srsf9 Hnrnpa3 Mir7116 Fus Exosc9 Etf1 Dnd1 mt-Te Lin28a Nup98 Eef1a1 Hnrnpk Ybx2 Ddx25
Mir24-2 Rbm15b Noct Larp4 Mecp2 Sf1 Hnrnpd Cpsf6 Apobec1 Hnrnpa2b1 Atxn2 Eif3d Tra2b Syncrip Ddx4 Ddx17 Srbd1 Arpp21 Hnrnpl Auh Cstf3 Qki Mex3d Taf15 Ptbp1
Casc3 Rpl30 Rbm3 Cryz Pcbp2 Khdrbs1 Zc3h12c Ncbp1 Park7 Eif4g3 mt-Ty Pcbp3 Rps5 Mir124a-1 Srsf5 Larp6 Srsf10 Purb Sf3b1 Mrpl1 Tex13c1 Mettl14 Tia1 Nova1 Ddx23
Rbmyf1 Redic1 Lsm8 Rpl7 Nelfe Taco1 Ybx1 Rbm15 Rbpms2 Nsrp1 Rpl26 Nxf2 Zfp36l1 Eif2s2 Upf3b Cpeb1 Ythdf1 Pabpc1 Rc3h2 Luc7l Msi2 Hnrnpr Strap Mir1983 Hnrnpm
Alyref Rbm46 Khsrp Aco1 Rbmx Zfp385a L1td1 Samd4b Cpeb2 mt-Tk Pcbp4 Ddx50 Cpsf1 Eif4a3l1 Spen Mrpl12 Rbm8a Zar1 Piwil1 Hnrnpa0 Ythdf2 Dhx36 Gemin5 Rbm5 Snrnp70
Celf6 Mir466l Thoc2l Dhfr Ddx19a Ythdc1 Srsf3 Fech Sugp1 Eif4e Tyms Rps2 Srrm2 Ybx3 Calr Srrm4 Fxr1 Rps7 Nanos2 Supt5 Igf2bp2 Mrps7 mt-Td Cirbp Pum2
Fyttd1 Cluh Srsf6 Ddx59 Dppa5a Khdrbs3 Celf4 Myef2 Snrnp35 Scaf8 Tardbp mt-Tc Zc3h12b Tpr Rbfox2 Mir409 Mir21c Eif4e2 Zfp36l2 N4bp1 Ncbp3 mt-Tq Alyreffm10 Ppp1r21 Srsf1
Khnyn G3bp1 Trp53 Igf2bp1 Stau2 Mir21a Rbmyf6 Dazap1 Ddx20 Utp20 Srsf4 Larp4b Hnrnpa1 A1cf Rpl6 Lrpprc Zc3h14 Nudt16 Cnbp mt-Tr Nicol1 mt-Ta Lsm1 Boll Shfl
Srrm3 Ddx5 Carhsp1 Mir186 Pum1 Rbms2 Secisbp2 Nxf1 mt-Tv Tdrd7 Esrp1 Nanos1

Gene list: GOMF_MRNA_BINDING
mRNA binding
Exact source: GO:0003729
